Organism: Homo sapiens
Source: Enrichr library Orphanet Augmented 2021
Set type: genes associated with a disease
Resource: http://www.orphadata.org/

Genes (123):
NACC1, VPS37D, VARS1, SRRT, ELN, SCAMP4, EIF3B, RECQL4, NCLN, GTF2IRD2, ZNF282, NR2F6, NELFB, PUF60, PPP2R1A, TBL2, SF3B2, PRKCSH, TMEM270, CLBA1, C8orf82, SLC4A2, SCRIB, ATAD3A, PDAP1,
EPN1, GPAA1, AP1S1, HGS, AP3D1, RFC2, U2AF2, DVL3, ZNF768, MGAT4B, MDH2, KHSRP, BOP1, SLC33A2, FKBP6, LONP1, METTL27, ZNF598, WIZ, NCF1, BAZ1B, PLOD3, MLST8, TBL3, FOXP4,
SAPCD2, SLC52A2, ZNF579, BCL7B, PAK4, GTF2I, INTS1, GTF2IRD1, LRFN4, SLC25A10, STX1A, DYNC2I2, SH3GL1, GNB2, TAF6, DNAAF5, TRAF4, PTGES2, TBC1D9B, ACTN4, EIF4H, RCC1L, SCYL1, SLC25A1, ARFIP2,
LAT2, REPIN1, NECAB3, PSMD3, NOC2L, GIPC1, FAM234A, CPSF1, RANGAP1, CLIP2, CIZ1, DECR2, LMNB2, FOXK2, SIX5, HMG20B, THOP1, UBA1, FBXL6, AGRN, ARFGAP1, LIMK1, SGTA, MBD3, CLDN3,
TRAF7, RABL6, DDX54, PPP1R37, PPP1R16A, RNF40, PTOV1, CLDN4, ARHGDIA, DNAJC30, RUVBL2, KLC2, PTBP1, NPLOC4, CLUH, TPRN, ABHD11, SDF4, SMPD4, MRPL4, MLXIPL, GANAB, BUD23

Gene list: Williams syndrome ORPHA:904
